Dst
Mus musculus, miEAA, miRTarBase mature

microRNAs (3):
mmu-miR-129-5p, mmu-miR-1931, mmu-miR-450b-5p
